Organism: Caenorhabditis elegans
Source: WormEnrichr library GO Molecular Function GeneRIF
Set type: genes linked to the term through PubMed papers that mention both

Genes (13):
- ubc-9 (SUMO-conjugating enzyme UBC9)
- otub-1 (Ubiquitin thioesterase otubain-like)
- arl-13 (ADP-ribosylation factor-like protein 13B)
- cul-2 (Cullin-2)
- lin-1 (ETS domain-containing protein)
- zif-1 (Zinc finger-interacting factor 1)
- crt-1 (Calreticulin)
- ubc-18 (Ubiquitin-conjugating enzyme E2 ubc-18)
- rnf-1 (RING-type domain-containing protein)
- tbx-2 (T-box protein 2)
- wwp-1 (E3 ubiquitin-protein ligase wwp-1)
- xbp-1 (X-box-binding protein 1)
- mep-1 (MOG interacting and ectopic P-granules protein 1)

Gene set: ubiquitin conjugating enzyme binding (GO:0031624)
